Organism: Homo sapiens
Source: miEAA, GO Annotations indirect mature

microRNAs (156):
hsa-miR-3689b-3p hsa-miR-6499-3p hsa-miR-149-3p hsa-miR-3913-5p hsa-miR-615-3p hsa-miR-532-3p hsa-miR-6745 hsa-miR-6785-5p hsa-miR-130a-3p hsa-miR-6513-5p hsa-miR-4457 hsa-miR-125b-2-3p hsa-miR-34a-5p hsa-miR-185-5p hsa-miR-6083 hsa-miR-450a-1-3p hsa-miR-6715a-3p hsa-miR-520d-5p hsa-miR-5006-3p hsa-miR-7106-5p hsa-miR-765 hsa-miR-1-3p hsa-miR-30a-5p hsa-miR-423-3p hsa-miR-6758-5p
hsa-miR-3150b-3p hsa-miR-6817-3p hsa-miR-622 hsa-miR-1275 hsa-miR-3122 hsa-miR-30c-1-3p hsa-miR-204-5p hsa-miR-6856-5p hsa-miR-4301 hsa-miR-128-3p hsa-miR-4800-5p hsa-miR-3156-3p hsa-let-7b-5p hsa-miR-92a-3p hsa-miR-6801-5p hsa-miR-6749-3p hsa-miR-519e-5p hsa-miR-124-3p hsa-miR-6845-3p hsa-miR-7110-3p hsa-miR-1264 hsa-miR-4537 hsa-miR-3138 hsa-miR-1290 hsa-miR-6505-5p
hsa-miR-4517 hsa-miR-876-5p hsa-miR-4499 hsa-miR-4279 hsa-miR-338-3p hsa-miR-3180-5p hsa-miR-301b-3p hsa-miR-106b-5p hsa-miR-6715b-3p hsa-miR-324-5p hsa-miR-8056 hsa-miR-4480 hsa-miR-1273h-5p hsa-miR-3613-3p hsa-miR-515-5p hsa-miR-3141 hsa-miR-4511 hsa-miR-4295 hsa-miR-30c-2-3p hsa-miR-4306 hsa-miR-6788-5p hsa-miR-888-5p hsa-miR-5088-3p hsa-miR-6780a-5p hsa-miR-4530
hsa-miR-4723-5p hsa-miR-548b-3p hsa-miR-6508-3p hsa-miR-1296-3p hsa-miR-3689c hsa-miR-4264 hsa-miR-6832-3p hsa-miR-455-3p hsa-miR-4472 hsa-miR-218-5p hsa-miR-6779-5p hsa-miR-30b-3p hsa-miR-4755-5p hsa-miR-6799-5p hsa-miR-3934-3p hsa-miR-513b-5p hsa-miR-1286 hsa-miR-454-3p hsa-miR-6833-5p hsa-miR-4481 hsa-miR-4671-3p hsa-miR-6870-5p hsa-miR-7111-5p hsa-miR-625-5p hsa-miR-4644
hsa-miR-26b-5p hsa-miR-524-5p hsa-miR-4525 hsa-miR-6720-5p hsa-miR-499b-5p hsa-miR-4436a hsa-miR-6080 hsa-miR-4494 hsa-miR-211-5p hsa-miR-4745-5p hsa-miR-4519 hsa-miR-2113 hsa-miR-4726-5p hsa-miR-4640-5p hsa-miR-15a-5p hsa-miR-6825-5p hsa-miR-7109-5p hsa-miR-1197 hsa-miR-301a-3p hsa-miR-27a-3p hsa-miR-3689a-3p hsa-miR-6849-5p hsa-miR-3658 hsa-miR-887-5p hsa-miR-5000-3p
hsa-miR-623 hsa-miR-320a-3p hsa-miR-4752 hsa-miR-3167 hsa-miR-3691-3p hsa-miR-371a-5p hsa-miR-8076 hsa-miR-25-5p hsa-miR-183-5p hsa-miR-363-5p hsa-miR-4447 hsa-miR-5010-5p hsa-miR-4784 hsa-miR-3666 hsa-miR-6895-3p hsa-miR-6512-3p hsa-miR-3681-5p hsa-miR-4446-5p hsa-miR-1178-5p hsa-miR-6089 hsa-miR-5698 hsa-miR-6516-5p hsa-miR-4282 hsa-miR-130b-3p hsa-miR-4728-5p
hsa-miR-6873-3p hsa-miR-5010-3p hsa-miR-4704-5p hsa-miR-3117-5p hsa-miR-4665-5p hsa-miR-6883-5p

microRNA set: ribonuclease MRP complex (GO:0000172)
